# HALOPERIDOL DECANOATE

Organism: Homo sapiens
Source: DSigDB
Evidence: approved drug, PubChem bioassay activity

Targets (4):
- DRD4 (dopamine receptor D4)
- HTR2A (5-hydroxytryptamine receptor 2A)
- DRD2 (dopamine receptor D2)
- DRD3 (dopamine receptor D3)
